Set: MP:0005418 abnormal circulating hormone level
Species: Mus musculus
Database: Enrichr library MGI Mammalian Phenotype 2017
Set type: genes associated with a phenotype

Genes (33):
Bmal1, Pde3b, Hif1an, Socs2, Bbs4, Irs2, Maoa, Thrb, Avp, Gpr26, Gprc6a, Ncor2, Slc16a2, Zeb1, Sik3, Tsc22d3, Slc5a1, Prkg1, Crh, Igf2, Ahr, Drd2, Prkaa1, Inhba, Igf2r,
Ildr1, Fto, Bcat2, Cyp11a1, Lep, Cavin1, Sertad2, C1qtnf9
